Thickened mitral valve cusp
Homo sapiens, Human Phenotype Ontology gene annotations

An abnormally increased thickness of a leaflet of the mitral valve.

Identifier: HP:6000342
Parent terms: is a Abnormal mitral valve leaflet morphology

Genes with this phenotype in their diseases (1):
- THBS2 (thrombospondin 2): Ehlers-Danlos syndrome, classic-like, 3 (OMIM:620865, 1/1)
